Pathway: 5-Hydroxytryptamine degredation
Species: Rattus norvegicus
Database: PANTHER Pathway, Enrichment Map gene sets
Identifier: P04372
Note: members projected from human orthologs

Genes (14):
Aldh16a1, Aldh1a1, Aldh1a2, Aldh1a3, Aldh1b1, Aldh1l2, Aldh2, Aldh3a1, Aldh3a2, Aldh7a1, Aldh8a1, Aldh9a1, Maoa, Maob
